Organism: Schizosaccharomyces pombe
Source: PomBase single-locus phenotype annotations

Genes whose perturbation gives this phenotype (2):
- tpp1 (trehalose-6-phosphate phosphatase Tpp1): tpp1delta (deletion, Substance quantification) PMID:11004189
- tps1 (alpha,alpha-trehalose-phosphate synthase (UDP-forming)): tps1delta (deletion, Substance quantification) PMID:8021171

Phenotype: decreased cellular trehalose level during heat shock
A cell phenotype observed in the vegetative growth phase of the life cycle in which the amount of trehalose measured in a cell is lower than normal when the cell is subject to heat shock.
Identifier: FYPO:0002662
Synonyms: decreased cellular trehalose level during vegetative growth and during heat shock; reduced cellular trehalose level during heat shock
Parent terms: is a decreased cellular trehalose level
